Organism: Saccharomyces cerevisiae S288C
Source: Saccharomyces Genome Database phenotype annotations

Genes whose perturbation gives this phenotype (13):
- CDC21 (thymidylate synthase): conditional, homozygous diploid, elevated temperature (33.5°C), arrest in meiosis after SPB duplication but before meiosis I spindle formation and synaptonemal comp PMID:367734
- CDC7 (serine/threonine protein kinase CDC7): conditional, homozygous diploid, elevated temperature (33.5°C), arrest in meiosis after SPB duplication but before meiosis I spindle formation and synaptonemal comp PMID:367734; conditional, homozygous diploid, elevated temperature (34°C), arrest in prophase I after meiotic induction at elevated temperature PMID:19013276
- CDC8 (bifunctional thymidylate/uridylate kinase): conditional, homozygous diploid, elevated temperature (33.5°C), arrest in meiosis after SPB duplication but before meiosis I spindle formation and synaptonemal comp PMID:367734
- DEP1 (Rpd3L histone deacetylase complex subunit DEP1): null, homozygous diploid PMID:24358376
- HAC1 (transcription factor HAC1): null, homozygous diploid, null mutant arrests as mononucleate cells blocked prior to the first chromosome segregation, indicat PMID:42622602
- IRE1 (bifunctional endoribonuclease/protein kinase IRE1): null, homozygous diploid, null mutant arrests as mononucleate cells blocked prior to the first chromosome segregation, indicat PMID:42622602
- KAR4 (Kar4p): null, homozygous diploid, reversible arrested prior to meiotic DNA replication, containing a 2N DNA content and a monopolar sp PMID:37603553; reduction of function, homozygous diploid, meiotic function fully compromised relative to wt using a meiotic recombination assay PMID:37603553; reduction of function, homozygous diploid, meiotic function fully compromised relative compared to wt using a meiotic recombination assay PMID:37603553; 1 more
- MND1 (Mnd1p): null, homozygous diploid, arrest in meiotic prophase PMID:11940665; null, homozygous diploid PMID:24367271
- NDT80 (transcription factor NDT80): null, homozygous diploid, pachytene arrest with full-length synaptonemal complexes, duplicated but unseparated SPBs, and polyc PMID:8524222; null, homozygous diploid, majority of intact nuclei in pachytene-arrested mutants display paired chromosomes and large polycom PMID:12618393
- PDS5 (sister chromatid cohesion factor PDS5): repressible, homozygous diploid, cells arrest before metaphase I; homologous chromosomes fail to pair; chromosomes are highly condens PMID:19736318
- POL3 (DNA-directed DNA polymerase delta POL3): conditional, homozygous diploid, elevated temperature (33.5°C), arrest in meiosis after SPB duplication but before meiosis I spindle formation and synaptonemal comp PMID:367734
- SUM1 (Sum1p): unspecified, homozygous diploid, sporulation medium, meiotic prophase arrest PMID:20385771
- VIR1 (Vir1p): null, homozygous diploid, null mutant arrests early in meiosis with a monopolar spindle, doesn't undergo pre-meiotic DNA synth PMID:36930734

Phenotype: meiosis: arrested
A specialized cell division in which a single diploid cell undergoes two nuclear divisions following a single round of DNA replication in order to produce four daughter cells that contain half the number of chromosomes as the diploid cell.
